Organism: Rattus norvegicus
Source: Alliance of Genome Resources disease annotations
Evidence codes: IEA electronic annotation

Associated genes (1):
- Cd79b (CD79b molecule): marker via orthology, IEA based on CD79B (Hsa)

Disease: splenic marginal zone lymphoma
A marginal zone B-cell lymphocyte located in the spleen comprised of B-cells in place of white pulp.
Identifier: DOID:0050750
Synonyms: splenic lymphoma with villous lymphocytes; splenic marginal zone B-cell lymphoma
Parent terms: is a marginal zone lymphoma; is a bone marrow cancer; is a spleen cancer
